organism hypersensitive X ray irradiation
Caenorhabditis elegans, WormBase phenotype annotations

Animals respond to iononizing radiation at a lower dose or a shorter exposure compared to control animals. Iononizing radiation has a wavelength in the 10 to 0.01 nanometer range. In C. elegans, increased sensitivity to X-ray irradiation is often observed as a decrease in survival upon exposure compared to control animals given the same treatment.

Identifier: WBPhenotype:0001666
Parent terms: is a organism X ray response variant; is a organism hypersensitive ionizing radiation

Genes whose perturbation gives this phenotype (10):
- clk-2 (Telomere length regulation protein clk-2): (allele) WB:WBVar00089075
- drh-3 (Helicase ATP-binding domain-containing protein): (RNAi) WBPaper00031021
- helq-1 (Helicase POLQ-like): (allele) WBPaper00031868
- him-1 (Structural maintenance of chromosomes protein 1): (allele) WBPaper00000565
- lem-3 (Ankyrin repeat and LEM domain-containing protein 1 homolog): (allele) WBPaper00000565; (allele) WB:WBVar00252143
- mul-1 (ShKT domain-containing protein): (RNAi) WBPaper00041533
- polq-1 (DNA polymerase theta): (allele) WBPaper00031868
- rad-51 (DNA repair protein RAD51 homolog): (RNAi) WBPaper00004413
- smk-1 (Serine/threonine-protein phosphatase 4 regulatory subunit 3-like central domain-containing protein): (allele) WBPaper00000565
- umps-1 (Orotidine 5'-phosphate decarboxylase): (allele) WB:WBVar00089076
